Organism: Homo sapiens
Source: Orphanet rare diseases and associated genes

Associated genes (3):
- FZD4 (frizzled class receptor 4): major susceptibility factor, PMID:23441120
- LRP5 (LDL receptor related protein 5): major susceptibility factor, PMID:23441120
- NDP (norrin cystine knot growth factor NDP): major susceptibility factor, PMID:20301506

Disease: Retinopathy of prematurity
A rare retinal vasoproliferative disease affecting preterm infants characterized initially by a delay in physiologic retinal vascular development and compromised physiologic vascularity, and subsequently by aberrant angiogenesis in the form of intravitreal neovascularization.
Identifier: ORPHA:90050
Parent terms: is a Rare disorder with progressive retinal vasculopathy as a major feature
